# long-chain fatty-acyl-CoA biosynthetic process

Organism: Danio rerio
Source: Gene Ontology annotations
Aspect: biological process
Evidence codes: IBA biological aspect of ancestor; IEA electronic annotation

The chemical reactions and pathways resulting in the formation of a long-chain fatty-acyl-CoA any derivative of coenzyme A in which the sulfhydryl group is in a thioester linkage with a long-chain fatty-acyl group. A long-chain fatty acid has an aliphatic tail containing 13 to 22 carbons.

Genes annotated directly (4):
- acsl5 (acyl-CoA synthetase long chain family member 5): involved in, IBA
- elovl1b (ELOVL fatty acid elongase 1b): involved in, IEA
- elovl6 (ELOVL fatty acid elongase 6): involved in, IEA
- elovl7a (ELOVL fatty acid elongase 7a): involved in, IEA

Identifier: GO:0035338
Synonyms: long-chain fatty acyl CoA biosynthetic process; long-chain fatty-acyl-CoA anabolism; long-chain fatty-acyl-CoA biosynthesis; long-chain fatty-acyl-CoA formation; long-chain fatty-acyl-CoA synthesis
Parent terms: is a long-chain fatty-acyl-CoA metabolic process; is a fatty-acyl-CoA biosynthetic process
